GO term: arylformamidase activity
Species: Mus musculus
Database: Gene Ontology annotations
Description: Catalysis of the reaction: N-formyl-L-kynurenine + H2O = formate + L-kynurenine.
Identifier: GO:0004061
Parent terms: is a hydrolase activity, acting on carbon-nitrogen (but not peptide) bonds, in linear amides
Aspect: molecular function
Evidence codes: IEA electronic annotation; IMP mutant phenotype; TAS traceable author statement

Genes annotated directly (1):
- Afmid (arylformamidase): enables, IMP (part of L-tryptophan catabolic process; occurs in cytosol) PMID:15866519; TAS; IEA
